GO term: calcium ion binding
Species: Rattus norvegicus
Database: Gene Ontology annotations
Description: Binding to a calcium ion (Ca2+).
Identifier: GO:0005509
Parent terms: is a metal ion binding
Child terms with annotated genes: calcium ion binding involved in regulation of presynaptic cytosolic calcium ion concentration (2); calcium ion binding involved in regulation of postsynaptic cytosolic calcium ion concentration (1)
Aspect: molecular function
Evidence codes: IBA biological aspect of ancestor; IDA direct assay; IEA electronic annotation; IMP mutant phenotype; IPI physical interaction; ISO sequence orthology; ISS sequence or structural similarity; NAS non-traceable author statement; TAS traceable author statement

Genes annotated directly (73):
- Acan (aggrecan): enables, IDA PMID:15296743
- Agrn (agrin): enables, IDA PMID:20566625; IEA; ISS
- Anxa2 (annexin A2): enables, TAS PMID:14734570; IEA
- Atp2a1 (ATPase sarcoplasmic/endoplasmic reticulum Ca2+ transporting 1): enables, IDA PMID:12409282; ISS; IEA; ISO
- Atp2a2 (ATPase sarcoplasmic/endoplasmic reticulum Ca2+ transporting 2): enables, IDA PMID:12409282; IEA; ISO
- Atp5f1b (ATP synthase F1 subunit beta): enables, IDA PMID:8764999
- Cabp1 (calcium binding protein 1): enables, IDA PMID:9694893; IEA
- Cadps (calcium dependent secretion activator): enables, IDA PMID:9289490
- Calb1 (calbindin 1): enables, IDA PMID:19658395; TAS PMID:2792772; IEA; IBA; 1 more
- Calb2 (calbindin 2): enables, IDA PMID:11733019; IEA; IBA
- Calm1 (calmodulin 1): enables, IDA PMID:15628869; IDA PMID:23109337; IEA; ISS; 2 more
- Calm2 (calmodulin 2): enables, IDA PMID:15628869; IDA PMID:23109337; IEA; ISS; 2 more
- Calm3 (calmodulin 3): enables, IDA PMID:15628869; IDA PMID:23109337; IEA; ISS; 2 more
- Calr (calreticulin): enables, IDA PMID:8500729; IEA; IBA; ISO
- Calu (calumenin): enables, IDA PMID:8416973; IEA; IBA; ISO
- Capn1 (calpain 1): enables, IMP PMID:11893336; IEA; ISO
- Capn2 (calpain 2): enables, IDA PMID:14976200; IDA PMID:17402852; IEA
- Capn3 (calpain 3): enables, TAS PMID:12663060; IEA; ISS; ISO
- Capn9 (calpain 9): enables, TAS PMID:9524069; IEA
- Capns1 (calpain, small subunit 1): enables, TAS PMID:7982961; IEA
- Cd69 (Cd69 molecule): enables, IDA PMID:11034393; IDA PMID:15506986
- Cdhr5 (cadherin-related family member 5): enables, IDA PMID:10801787; IEA
- Cdk5r1 (cyclin-dependent kinase 5 regulatory subunit 1): enables, IDA PMID:12223541
- Chp1 (calcineurin-like EF-hand protein 1): enables, IDA PMID:8626580; IEA; IBA; ISO
- Cps1 (carbamoyl-phosphate synthase 1): enables, IPI with PubChem_Compound:6335493 PMID:9506839
- Dsg4 (desmoglein 4): enables, IMP PMID:15081105; IEA; IBA
- Enpp2 (ectonucleotide pyrophosphatase/phosphodiesterase 2): enables, IDA PMID:21240271; ISO
- Gch1 (GTP cyclohydrolase 1): enables, IDA PMID:9636709
- H1f4 (H1.4 linker histone, cluster member): enables, IDA PMID:9109385
- Hpca (hippocalcin): enables, TAS PMID:1280427; IDA PMID:1543495; IDA PMID:8360179; IEA; 2 more
- Itpr2 (inositol 1,4,5-trisphosphate receptor, type 2): enables, IDA PMID:10969001; IBA
- Itpr3 (inositol 1,4,5-trisphosphate receptor, type 3): enables, IDA PMID:17320950; IDA PMID:17373911; IBA; ISO
- Kcnip1 (potassium voltage-gated channel interacting protein 1): enables, IDA PMID:14980206; IEA; IBA; ISO
- Kcnip2 (potassium voltage-gated channel interacting protein 2): enables, IDA PMID:12006572; IEA; IBA
- Lman1 (lectin, mannose-binding, 1): enables, TAS PMID:11850423
- Masp1 (MBL associated serine protease 1): enables, IDA PMID:10913141; IEA; ISS; ISO
- Mbl1 (mannose binding lectin 1): enables, IDA PMID:10913141; IDA PMID:11850428
- Mbl2 (mannose binding lectin 2): enables, IDA PMID:9922166
- Mctp1 (multiple C2 and transmembrane domain containing 1): enables, ISS; IBA; IEA; ISO
- Mgmt (O-6-methylguanine-DNA methyltransferase): enables, IDA PMID:12479403
- Mgp (matrix Gla protein): enables, IDA PMID:12871556; IEA
- Mmp13 (matrix metallopeptidase 13): enables, IDA PMID:8910479; ISO
- Mmp8 (matrix metallopeptidase 8): enables, IMP PMID:16153442
- Ncs1 (neuronal calcium sensor 1): enables, IDA PMID:18199453; IEA; IBA
- Nrxn1 (neurexin 1): enables, IDA PMID:18334216
- Nsf (N-ethylmaleimide sensitive factor, vesicle fusing ATPase): enables, IDA PMID:17302911
- Nucb1 (nucleobindin 1): enables, IDA PMID:9647645; IEA; IBA
- Nucleolin (nucleolin multifunctional protein): enables, IDA PMID:11948683
- Ocm (oncomodulin): enables, IDA PMID:15323551; IDA PMID:19651438; IDA PMID:2231727; IDA PMID:3571255; 4 more
- Pam (peptidylglycine alpha-amidating monooxygenase): enables, IDA PMID:19604476
- Pcdha4 (protocadherin alpha 4): enables, IEA; ISO; ISS
- Pclo (piccolo (presynaptic cytomatrix protein)): enables, IDA PMID:11285225; IDA PMID:14718922
- Pdia6 (protein disulfide isomerase family A, member 6): enables, TAS PMID:7876340
- Pdp1 (pyruvate dehydrogenase phosphatase catalytic subunit 1): enables, IMP PMID:15210124; ISS
- Plcb1 (phospholipase C beta 1): enables, IDA PMID:11377826; IEA
- Plcd1 (phospholipase C, delta 1): enables, IMP PMID:8602259; IDA PMID:9538021; IEA
- Plscr3 (phospholipid scramblase 3): enables, IDA PMID:29171872; ISO
- Pvalb (parvalbumin): enables, IDA PMID:11562941; IDA PMID:15169955; IDA PMID:15287728; IDA PMID:15323551; 8 more
- Rcvrn (recoverin): enables, IMP PMID:11581204; IEA; IBA; ISO
- Rgn (regucalcin): enables, IDA PMID:699201; IEA; ISO
- Rph3a (rabphilin 3A): enables, IDA PMID:17166855; IDA PMID:18945677; TAS PMID:7946335
- S100a1 (S100 calcium binding protein A1): enables, IDA PMID:16169012; IEA; IBA
- S100a4 (S100 calcium-binding protein A4): enables, TAS PMID:15101091; IDA PMID:2357224; IEA; IBA; 1 more
- S100a6 (S100 calcium binding protein A6): enables, IDA PMID:12000747; IEA; ISS; IBA; 1 more
- S100b (S100 calcium binding protein B): enables, IDA PMID:14621986; IDA PMID:18949447; IEA; IBA; 1 more
- S100vp (S100 calcium-binding protein, ventral prostate): enables, IDA PMID:16444689; IBA
- Sparc (secreted protein acidic and cysteine rich): enables, IDA PMID:2322281; IEA; IBA; ISO
- Syt1 (synaptotagmin 1): enables, IDA PMID:15340165; IDA PMID:22447935; IMP PMID:22711810; TAS PMID:2333096; 3 more
- Syt2 (synaptotagmin 2): enables, TAS PMID:1856191; ISO
- Syt3 (synaptotagmin 3): enables, TAS PMID:7791877
- Syt7 (synaptotagmin 7): enables, IMP PMID:11395007
- Tnnc1 (troponin C1, slow skeletal and cardiac type): enables, IDA PMID:8557674; IEA; ISO
- Vsnl1 (visinin-like 1): enables, TAS PMID:12445467; TAS PMID:1375457; IEA; IBA

Genes annotated directly: enables, ISO (49):
Atp2b2, Itgb1, Tkt, Colec11, Doc2b, Tubb5, Aoc1, Astn2, Mmp12, Baiap3, Clec4a3, Tubb3, Nol3, S100a13, Tubb4a, Myo5a, Stim2, Sncb, Vil1, Arsa, Atp2a3, Grin1, Fam20c, Cabcoco1, Ttn,
Gsn, Tubb4b, Dmp1, Crp, Tubb6, Adam8, Braf, Aoc3, Apcs, Prss3, Syt4, Slc9a1, Prss1, Fkbp7, Lpl, Tpd52, Grm7, Cpne1, Asph, Iqgap1, Ptma, Runx1, Galnt3, Pitpnm1

Genes annotated directly: enables, IEA (357):
AABR07005775.1, AABR07013776.1, Actn1, Actn2, Actn3, Actn4, Adgre1, Adgre4, Adgre5, Adgrl4, Anxa10, Anxa3, Anxa5, Anxa6, Anxa7, Anxa9, Bmp1, C1s, Cabp2, Cabp4, Cabp5, Cabp7, Cacna1b, Cacna1e, Caln1,
Calr4, Capn11, Capn12, Capn13, Capn8, Caps2, Capsl, Cbl, Cblb, Cblc, Ccbe1, Cd248, Cd93, Cdh10, Cdh11, Cdh12, Cdh13, Cdh15, Cdh16, Cdh17, Cdh18, Cdh19, Cdh20, Cdh22, Cdh26,
Cdh3, Cdh4, Cdh5, Cdh6, Cdh7, Cdh8, Cdh9, Cdhr1, Cdhr17, Cdhr18, Cdhr2, Cdhr3, Cdhr4, Celsr1, Celsr2, Celsr3, Cetn1, Cetn3, Cgref1, Chp1l1, Clstn1, Clstn2, Clstn3, Clxn, Cntnap5b,
Cntnap5bl1, Cntnap5c, Cox7a1, Cracr2b, Crb1, Crb2, Creld1, Creld2, Crtac1, Cubn, Dag1, Dchs1, Dchs2, Dgka, Dgkb, Dgkg, Dlk1, Dlk2, Dll1, Dll3, Dll4, Dnah7, Dner, Dst, Edem1,
Edem2, Edem3, Edil3, Eef2k, Efcab10, Efcab12, Efcab15, Efcab3, Efcab5, Efcab6, Efcab7, Efcab8, Efcc1, Efemp1, Efemp2, Efhb, Efhc1, Egf, Egfem1, Egfl6, Egfl7, Egfl8, Egflam, Ehd1, Ehd2,
Ehd3, Ehd4, ENSRNOG00000064129, ENSRNOG00000064486, Epdr1, Eps15, Eps15l1, F10, F12, F2, F7, Fat1, Fat2, Fat3, Fat4, Fbln2, Fbln5, Fbln7, Fbn2, Fkbp10, Flg, Fstl1, Fstl4, Fstl5, Gas6,
Gnptab, Gpd2, Habp2, Heg1, Hmcn1, Hmcn2, Hspg2, Itsn1, Itsn2, Jag1, Jag2, Lalba, Lcp1, Ldlr, LOC100362296, LOC102551071, Lpcat1, Lpcat2, Lpcat2b, Lrp13, Lrp1b, Lrp4, Lrp8, Ltbp1, Ltbp2,
Ltbp3, Ltbp4, Macf1, Man1a1, Man1a2, Man1b1, Man1c1, Masp2, Matn1, Matn2, Matn3, Matn4, Mcc, Mcfd2, Megf6, Megf8, Mmrn1, Myl1, Myl12a, Myl12b, Myl1_v1, Myl3, Myl4, Myl6, Myl6bl1,
Myl6l2, Myl9, Ncan, Necab1, Necab2, Necab3, Nell1, Nid2, Nin, Ninl, Nkd2, Nme4, Nod2, Notch1, Notch2, Notch3, Notch4, Npnt, Oit3, P4htm, Padi2, Padi3, Padi6, Pamr1, Pcdh1,
Pcdh10, Pcdh11x, Pcdh12, Pcdh15, Pcdh17, Pcdh18, Pcdh19, Pcdh20, Pcdh7, Pcdh8, Pcdh9, Pcdhb1, Pcdhb10, Pcdhb12, Pcdhb15, Pcdhb17, Pcdhb2, Pcdhb22, Pcdhb3, Pcdhb4, Pcdhb9, Pcdhga1, Pcdhga10, Pcdhga11, Pcdhga12,
Pcdhga2, Pcdhga3, Pcdhga5, Pcdhga7, Pcdhga8, Pcdhga9, Pcdhgb7, Pcdhgb8, Pcdhgc3, Pcdhgc5, Pef1, Pkd1l2, Pkd1l3, Pkd2l2, Pkdrej, Pla2g12a, Pla2g12b, Pla2g2d, Pla2g4e, Plcb2, Plcb3, Plcb4, Plcd4, Plcg1, Plch1,
Plch2, Plcz1, Pls1, Pls3, Ppef1, Ppef2, Ppp2r3a, Ppp2r3b, Ppp3r1, Ppp3r2, Proc, Pros1, Proz, Prrg1, Prrg2, Prrg3, Prrg4, Rab11fip3, Rab11fip4, Rasef, Rasgrp2, Rasgrp3, Rasgrp4, Reps1, Reps2,
Rhbdl3, Rhot2, Rptn, Ryr2, Ryr3, S100a11l2, S100a7a, Scube1, Scube2, Scube3, Selenon, Sgca, Slc25a23, Slc25a25, Slc25a54, Slit1, Slit3, Smoc1, Sned1, Spata21, Spta1, Sptan1, Stab1, Stab2, Sulf1,
Sulf2, Susd1, Svep1, Tbc1d8, Tbc1d8b, Tbc1d9, Tbc1d9b, Tchh, Tchhl1, Tenm2, Thbd, Thbs1, Thbs2, Thbs3, Tll1, Tll2, Tnnc2, Tpo, Ttc27, Umod, Umodl1, Unc13a, Unc13b, Unc13c, Usp32,
Vcan, Vldlr, Vwa2, Vwce, Vwde, Wdr49, Zzef1

Genes annotated directly: enables, IEA; IBA (50):
Pla2g2a, Efhd1, 1700109H08Rikl, Rcn2, Dsg1, Ncald, Hpcal1, S100a11, Cetn2, Scgn, Calml4, Sparcl1, S100a11l1, S100g, S100a9, Pla2g4d, Efcab11, Dsc3, Dsc1, Pla2g2f, Pla2g10, Myl11, Pla2g4b, Calml3, Pla2g5,
Hpcal4, Aif1l, Myl10, Myl7, Cetn4, Dsg3, S100a10, Guca1b, Guca1a, S100a8, Pla2g4f, Dsg2, LOC100359550, Tescl, Cdh23, Spock3, Crnn, LOC120102456, Rcn1, AC117299.1, Micu3, Pla2g2c, ENSRNOG00000070857, Dsc2, Canx

Genes annotated directly: enables, IEA; ISO (75):
C1r, Slc25a13, Efcab9, Smoc2, Pcdha9, Cemip2, Comp, Slc25a24, Otol1, Drc8, Ttyh1, Pla2g2e, Anxa8, Tesc, Fkbp9, Pcdha10, C2cd5, Pitpnm3, Spock2, Calml5, Glce, Anxa4, Hrc, Pcdha7, Aspn,
Ttyh3, Ttyh2, Spp1, Pcdha5, Pcdha6, Acer3, Itga5, Rasgrp1, Pcdhac1, Snca, Duox1, Itln1, Prkcsh, Pcdha12, Pcdha3, Pcdhac2, Melk, Adgrv1, Pcdha2, Amelx, Dysf, Pcdhb8, Cracr2a, Fbln1, Lrp1,
Bglap, Ret, Sri, Duox2, Pcdha1, Fbn1, S100z, Anxa13, Srr, Cant1, Ccdc47, Cdh24, Anxa11, Itgb1bp2, Pcdha8, Tnfaip6, Pcdha13, Spock1, Cdh1, Pitpnm2, Slc25a12, Pcdha11, Thbs4, Ids, S100a16

Genes annotated directly: enables, IEA; ISS; ISO (11):
Anxa1, Cdh2, F9, Lrp2, Nell2, Padi1, Padi4, Pdcd6, Prf1, Rhot1, Rnf135

Genes annotated directly: enables, ISS; ISO (25):
Naaladl1, Bcl2l10, Gjb2, Enpp1, Pon1, Plscr1, Clec4e, Loxl2, Tgm2, Camkk2, Hpgds, Pnliprp2, Sell, Slc8a1, Asah2, Selp, Trpm4, Pnliprp1, Trpm2, Syt10, Ppp3cb, Atp2c1, Cd320, Enpp3, Alox15b

Genes annotated directly: enables, IEA; IBA; ISO (17):
- Aif1 (allograft inflammatory factor 1)
- Cabyr (calcium binding tyrosine phosphorylation regulated)
- Casq1 (calsequestrin 1)
- Casq2 (calsequestrin 2)
- Cib3 (calcium and integrin binding family member 3)
- Cib4 (calcium and integrin binding family member 4)
- Clgn (calmegin)
- Efhd2 (EF-hand domain family, member D2)
- Fscb (fibrous sheath CABYR binding protein)
- Gca (grancalcin)
- Kcnip3 (potassium voltage-gated channel interacting protein 3)
- Micu2 (mitochondrial calcium uptake 2)
- Myl2 (myosin light chain 2)
- Nucb2 (nucleobindin 2)
- Oc90 (otoconin 90)
- Pkd2l1 (polycystin 2 like 1, transient receptor potential cation channel)
- Pla2g1b (phospholipase A2 group IB)

Genes annotated directly: enables, ISS; IBA; ISO (4):
- Pcp4 (Purkinje cell protein 4)
- Shh (sonic hedgehog signaling molecule)
- Stim1 (stromal interaction molecule 1)
- Otof (otoferlin)

Genes annotated directly: enables, IEA; ISS; IBA; ISO (10):
Sdf4, S100a5, Cib1, Cib2, Kcnip4, Rcn3, Pla2g4a, Micu1, Cabs1, Chp2

Genes annotated directly: enables, ISS (7):
- Amy2a3 (amylase 2a3)
- Clec4a (C-type lectin domain family 4, member A)
- LOC103689940 (pancreatic alpha-amylase-like)
- LOC120100609 (pancreatic alpha-amylase-like)
- LOC120100610 (pancreatic alpha-amylase-like)
- Prss2 (protease, serine, 2)
- Ryr1 (ryanodine receptor 1)

Genes annotated directly: enables, IBA; IEA; ISO (5):
Aoah, Casr, Dhh, Ihh, Mctp2

Genes annotated directly: enables, IBA (7):
Esyt1, Esyt3, Itpr1, S100a3, S100a7l2, Sntn, Tpt1l1

Genes annotated directly: enables, ISS; IEA; ISO (4):
Alpl, Tgm3, Syt5, Adgrl3

Genes annotated directly: enables, IBA; ISO (4):
Esyt2, Tpt1, Tpt1l2, Tpt1l3

Shown not to apply (6):
- Calr3 (calreticulin 3): enables, ISO
- Chordc1 (cysteine and histidine rich domain containing 1): enables, ISO
- Itih4 (inter-alpha-trypsin inhibitor heavy chain 4): enables, ISO
- Reg4 (regenerating family member 4): enables, ISO
- Syt11 (synaptotagmin 11): enables, IDA PMID:9162066
- Syt4 : enables, IDA PMID:15311271

Complexes and other annotated entities (6):
- NMDA receptor complex, GluN1-GluN2A: enables, IDA PMID:22246434
- NMDA receptor complex, GluN1-GluN2A-GluN2B: enables, ISS
- NMDA receptor complex, GluN1-GluN2B: enables, IDA PMID:22246434
- NMDA receptor complex, GluN1-GluN2C: enables, IDA PMID:22246434
- NMDA receptor complex, GluN1-GluN2D: enables, IDA PMID:22246434
- Thrombospondin 4 complex: enables, NAS PMID:10956668
